regulation of intracellular protein transport
Gallus gallus, Gene Ontology annotations

Any process that modulates the frequency, rate or extent of the directed movement of proteins within cells.

Identifier: GO:0033157
Parent terms: is a regulation of intracellular transport; is a regulation of protein transport
Regulates: regulates intracellular protein transport
Child terms with annotated genes: regulation of protein import into nucleus (30); regulation of protein export from nucleus (16); positive regulation of intracellular protein transport (45); negative regulation of intracellular protein transport (12)
Aspect: biological process
Evidence codes: IBA biological aspect of ancestor; IEA electronic annotation

Genes annotated directly (2):
- SH3TC2 (SH3 domain and tetratricopeptide repeats 2): involved in, IBA
- PTPN1 (protein tyrosine phosphatase non-receptor type 1): involved in, IEA

Further genes annotated to more specific terms (58):
PRPF4B, UFM1, PLK3, B3GAT3, PARK7, CEP131, HYAL2, ZIC1, PTPN14, BAG3, UBR5, PDCD10, RAPGEF3, SFN, TPR, PIK3R2, DCTN1, YWHAB, RBM22, ECT2, KIF20B, EP300, JUP, PRR5L, PRKD1,
XPO4, RAB7L1, CAMK1, FERMT1, FAM76B, GAS6, ZPR1, BARD1, MDFIC, YWHAE, ZFAND1, TARDBP, TRIM28, PCM1, ZC3H12A, TENM1, RAB23, HDAC3, IPO5, UHMK1, PIK3R1, CD36, RAN, CEP290, PTPN22,
RIPOR1, HCLS1, CHP1, MLLT6, CDH1, RANGAP1, OAZ1, OAZ2
